GO term: formation of cytoplasmic translation initiation complex
Species: Bos taurus
Database: Gene Ontology annotations
Description: Joining of the large ribosomal subunit with the translation preinitiation complex, with release of IF2/eIF2 and IF3/eIF3 or IF5B/eIF5B. This leaves the functional ribosome at the AUG, with the methionyl/formyl-methionyl-tRNA positioned at the P site.
Identifier: GO:0001732
Synonyms: cytoplasmic translation initiation complex assembly
Parent terms: is a protein-RNA complex assembly; part of cytoplasmic translational initiation
Aspect: biological process
Evidence codes: IBA biological aspect of ancestor; IEA electronic annotation

Genes annotated directly (1):
- EIF5 (eukaryotic translation initiation factor 5): involved in, IBA

Genes annotated directly: involved in, IEA (13):
- EIF3A (eukaryotic translation initiation factor 3 subunit A)
- EIF3B (eukaryotic translation initiation factor 3 subunit B)
- EIF3CL (eukaryotic translation initiation factor 3, subunit C-like)
- EIF3D (eukaryotic translation initiation factor 3 subunit D)
- EIF3E (eukaryotic translation initiation factor 3 subunit E)
- EIF3F (eukaryotic translation initiation factor 3 subunit F)
- EIF3G (eukaryotic translation initiation factor 3 subunit G)
- EIF3H (eukaryotic translation initiation factor 3 subunit H)
- EIF3I (eukaryotic translation initiation factor 3 subunit I)
- EIF3J (eukaryotic translation initiation factor 3 subunit J)
- EIF3K (eukaryotic translation initiation factor 3 subunit K)
- EIF3L (eukaryotic translation initiation factor 3 subunit L)
- EIF3M (eukaryotic translation initiation factor 3 subunit M)
